Organism: Arabidopsis thaliana
Source: miEAA, miRBase Seed family mature

microRNAs (1):
- ath-miR5024-5p

microRNA set: UGACAAG
